Organism: Gallus gallus
Source: Gene Ontology annotations
Aspect: cellular component
Evidence codes: IEA electronic annotation

Genes annotated directly: located in, IEA (6):
- SQSTM1 (sequestosome 1)
- LAMP1 (lysosomal associated membrane protein 1)
- LRRK2 (leucine rich repeat kinase 2)
- LAMP2 (lysosomal associated membrane protein 2)
- FTH1 (ferritin heavy chain 1)
- NCOA4 (nuclear receptor coactivator 4)

Further genes annotated to more specific terms (5):
- GAA (alpha glucosidase)
- RAB30 (RAB30, member RAS oncogene family)
- RAB39A (RAB39A, member RAS oncogene family)
- RAB39B (RAB39B, member RAS oncogene family)
- STX17 (syntaxin 17)

GO term: autolysosome
A type of secondary lysosome in which a primary lysosome has fused with the outer membrane of an autophagosome or amphisome. It is involved in the second step of autophagy in which it degrades contents with acidic lysosomal hydrolases.
Identifier: GO:0044754
Synonyms: AVd; degrading autophagic vacuole
Parent terms: is a secondary lysosome
Child terms with annotated genes: autolysosome membrane (4); autolysosome lumen (1)
